HAGHL (Homo sapiens): relations recorded in curated interaction databases

HAGHL interacts with C5AR2 (IntAct/BioGRID) [PMID 28298427]; CDK12 (BioGRID) [PMID 36736316]; CSNK2A1 (BioGRID) [PMID 36736316]; CSNK2A2 (IntAct/BioGRID) [PMID 23455922, 26186194, 28514442, 33961781, 36736316]; CSNK2A3 (BioGRID) [PMID 36736316]; FKBP1A (IntAct) [PMID 32814053]; MPP2 (IntAct) [PMID 28514442].